Set: GOBP_POSITIVE_REGULATION_OF_ACTIVATED_T_CELL_PROLIFERATION
Species: Homo sapiens
Database: MSigDB 2026.2.Hs, GO biological process
Description: positive regulation of activated T cell proliferation
Exact source: GO:0042104

Members (24):
IL23A, IL2RA, MIR30B, PYCARD, CD24, IGFBP2, IL2, SLAMF1, TMIGD2, PPP3CA, IL12RB1, IL12B, TNFSF9, EPO, IL18, MIR21, IGF1, IGF2, FADD, ICOSLG, AGER, IL23R, HMGB1, HHLA2
